Organism: Mus musculus
Source: Gene Ontology annotations
Aspect: molecular function
Evidence codes: EXP inferred from experiment; IEA electronic annotation; ISO sequence orthology

Genes annotated directly (3):
- Mical1: enables, EXP PMID:23911929; EXP PMID:26935886; IEA; ISO
- Mical2: enables, EXP PMID:23911929; EXP PMID:23927065; IEA; ISO
- Mical3: enables, IEA

GO term: F-actin monooxygenase activity
Catalysis of the reaction: L-methionyl-[F-actin] + NADPH + O2 + H+ = L-methionyl-(R)-S-oxide-[F-actin] + NADP+ + H2O.
Identifier: GO:0120501
Parent terms: is a oxidoreductase activity, acting on paired donors, with incorporation or reduction of molecular oxygen, NAD(P)H as one donor, and incorporation of one atom of oxygen
